# pericardial nephrocyte differentiation (GO:0061320)

Organism: Drosophila melanogaster
Source: FlyEnrichr library GO Biological Process 2018
Set type: genes annotated to a Gene Ontology biological process

Genes (10):
- dpp (decapentaplegic)
- htl (heartless)
- Klf15 (Kruppel-like factor 15)
- kuz (kuzbanian)
- numb (numb)
- pnr (pannier)
- pnt (pointed)
- pyr (pyramus)
- tin (tinman)
- wg (wingless)
